# HETEROTAXY, VISCERAL, 1, X-LINKED

Organism: Homo sapiens
Source: DisGeNET, all sources
Class: Disease or Syndrome

Score 0.3 or more (1):
- ZIC3 (Zic family zinc finger 3)

Score 0.1 to 0.3 (29):
- ACVR2B (activin A receptor type 2B)
- AP1B1 (adaptor related protein complex 1 subunit beta 1)
- DNAH5 (dynein axonemal heavy chain 5)
- MEGF8 (multiple EGF like domains 8)
- PCSK5 (proprotein convertase subtilisin/kexin type 5)
- RFX3 (regulatory factor X3)
- DNAH11 (dynein axonemal heavy chain 11)
- FOXH1 (forkhead box H1)
- SLIT2 (slit guidance ligand 2)
- DNAI1 (dynein axonemal intermediate chain 1)
- ODAD2 (outer dynein arm docking complex subunit 2)
- CFC1 (cryptic, EGF-CFC family member 1)
- CC2D2A (coiled-coil and C2 domain containing 2A)
- CPLANE2 (ciliogenesis and planar polarity effector complex subunit 2)
- BICC1 (BicC family RNA binding protein 1)
- IFT74 (intraflagellar transport 74)
- CEP290 (centrosomal protein 290)
- TMEM67 (transmembrane protein 67)
- DRC1 (dynein regulatory complex subunit 1)
- MMP21 (matrix metallopeptidase 21)
- CIROZ (ciliated left-right organizer protein containing ZP-N domains)
- ANKS6 (ankyrin repeat and sterile alpha motif domain containing 6)
- TBC1D32 (TBC1 domain family member 32)
- WDR62 (WD repeat domain 62)
- DEMA1 (DPM1 ER membrane anchor 1)
- CCDC39 (coiled-coil domain 39 molecular ruler complex subunit)
- DNAAF3 (dynein axonemal assembly factor 3)
- CFC1B (cryptic, EGF-CFC family member 1B)
- MAML3 (mastermind like transcriptional coactivator 3)

UMLS: C1844020
